TET1
Homo sapiens, miEAA, NPInter mature

microRNAs (23):
hsa-miR-3159 hsa-miR-7-2-3p hsa-miR-643 hsa-miR-509-3p hsa-miR-367-3p hsa-miR-877-3p hsa-miR-342-3p hsa-miR-675-3p hsa-miR-4320 hsa-miR-494-3p hsa-miR-502-3p hsa-miR-3149 hsa-miR-618 hsa-miR-3120-3p hsa-miR-154-3p hsa-miR-2116-3p hsa-miR-17-3p hsa-miR-376a-5p hsa-miR-155-3p hsa-miR-501-3p hsa-miR-454-3p hsa-miR-509-3-5p hsa-miR-625-3p
